Organism: Homo sapiens
Source: miEAA, miRPathDB Reactome mature

microRNAs (25):
hsa-miR-125b-5p hsa-miR-149-5p hsa-miR-15b-5p hsa-miR-16-5p hsa-miR-186-5p hsa-miR-18a-3p hsa-miR-193b-3p hsa-miR-30a-3p hsa-miR-31-3p hsa-miR-31-5p hsa-miR-3161 hsa-miR-324-5p hsa-miR-34a-3p hsa-miR-376a-2-5p hsa-miR-423-3p hsa-miR-4312 hsa-miR-4475 hsa-miR-5007-5p hsa-miR-635 hsa-miR-6508-5p hsa-miR-652-3p hsa-miR-664a-3p hsa-miR-8067 hsa-miR-92a-3p hsa-miR-93-5p

microRNA set: Interactions of Rev with host cellular proteins
